Organism: Homo sapiens
Source: SMPDB, Enrichment Map gene sets

Genes (13):
- PGM1 (phosphoglucomutase 1)
- FBP1 (fructose-bisphosphatase 1)
- GPI (glucose-6-phosphate isomerase)
- TALDO1 (transaldolase 1)
- DERA (deoxyribose-phosphate aldolase)
- PRPS1 (phosphoribosyl pyrophosphate synthetase 1)
- RPIA (ribose 5-phosphate isomerase A)
- TKT (transketolase)
- PFKL (phosphofructokinase, liver type)
- ALDOA (aldolase, fructose-bisphosphate A)
- RBKS (ribokinase)
- G6pdx
- PGLS (6-phosphogluconolactonase)

Pathway: Transaldolase Deficiency
Identifier: SMP0120804
